regulation of multicellular organism growth
Mus musculus, miEAA, miRPathDB GO Biological process mature

microRNAs (1):
mmu-miR-3062-5p
